Organism: Canis lupus familiaris
Source: Gene Ontology annotations
Aspect: biological process
Evidence codes: IEA electronic annotation

Genes annotated directly (1):
- RFX6 (regulatory factor X6): involved in, IEA

GO term: pancreatic D cell differentiation
The process in which relatively unspecialized cells acquire specialized structural and functional features that characterize a pancreatic delta cell. A delta cell is a cell of the pancreas that produces somatostatin.
Identifier: GO:0003311
Synonyms: pancreatic delta cell differentiation
Parent terms: is a intestinal type D enteroendocrine cell differentiation; part of endocrine pancreas development
